Disease: familial adenomatous polyposis 3
Species: Danio rerio
Database: Alliance of Genome Resources disease annotations
Description: A familial adenomatous polyposis that has material basis in homozygous or compound heterozygous mutation in the NTHL1 gene on chromosome 16p13.
Identifier: DOID:0080411
Synonyms: FAP3; NTHL1-DEFICIENCY TUMOR PREDISPOSITION SYNDROME; NTHL1-RELATED CONDITION; NTHL1-RELATED DISORDERS
Parent terms: is a familial adenomatous polyposis; is a autosomal recessive disease
Evidence codes: IEA electronic annotation

Associated genes (1):
- nthl1 (nth-like DNA glycosylase 1): implicated via orthology, IEA based on NTHL1 (Hsa)
